Relations of Homo sapiens STAC3 in MSigDB transcription factor motif sets, through Pathway Commons

STAC3 has its expression controlled by MAZ; MEF2A; REPIN1; TCF3; TFAP4.